Organism: Mus musculus
Source: MSigDB 2026.2.Mm, Mammalian Phenotype Ontology

Members (24):
Rpl38, Dlx5, Gcn1, Zic2, Tfap2a, Tet1, Foxh1, Alx1, Grhl3, Otx2, Card10, Hes1, Efna5, Ndst1, Epha7, Rapgef2, Tiam1, Trappc10, Frem2, Inpp5e, Lmo4, Luzp1, Zic3, Dlx6

Gene list: MP_ANENCEPHALY
anomaly that occurs when the anterior neuropore of the neural tube fails to close, resulting in the congenital partial or complete absence of the cranial vault accompanied by absence of overlying tissues, including the brain and cerebral hemispheres, skull and scalp; in affected organisms, the forebrain remains in contact with the amniotic fluid and subsequently degenerates, including the cerebrum (areas responsible for cognition); any remaining brain tissue, such as the brain stem, is often exposed
Exact source: MP:0001890
